# negative regulation of interleukin-4-mediated signaling pathway

Organism: Macaca mulatta
Source: Gene Ontology annotations
Aspect: biological process
Evidence codes: IEA electronic annotation

Any process that stops, prevents or reduces the frequency, rate or extent of interleukin-4-mediated signaling pathway.

Genes annotated directly (1):
- PTPRC (protein tyrosine phosphatase receptor type C): involved in, IEA

Identifier: GO:1902215
Synonyms: down regulation of IL-4-mediated signaling pathway; down regulation of interleukin-4-mediated signaling pathway; down regulation of interleukin-4-mediated signalling pathway; down-regulation of IL-4-mediated signaling pathway; down-regulation of interleukin-4-mediated signaling pathway; down-regulation of interleukin-4-mediated signalling pathway
Parent terms: is a negative regulation of cytokine-mediated signaling pathway; is a regulation of interleukin-4-mediated signaling pathway
Regulates: negatively regulates interleukin-4-mediated signaling pathway
